Organism: Homo sapiens
Source: miEAA, NPInter mature

microRNAs (1):
hsa-miR-106a-3p

microRNA set: GS1-124K5.11
